Central retinal vein occlusion
Homo sapiens, Human Phenotype Ontology gene annotations

Central retinal vein occlusion is an occlusion of the main retinal vein posterior to the lamina cribrosa of the optic nerve and is typically caused by thrombosis.

Identifier: HP:0020166
Parent terms: is a Retinal venous occlusion

Genes with this phenotype in their diseases (1):
- ADA2 (adenosine deaminase 2): Sneddon syndrome (ORPHA:820, occasional)
